# 3-methylcrotonyl-CoA carboxylase 1 deficiency

Organism: Homo sapiens
Source: GenCC gene-disease validity submissions

Genes (1):
- MCCC1 (methylcrotonyl-CoA carboxylase subunit 1): definitive (autosomal recessive, Ambry Genetics); strong (autosomal recessive, Labcorp Genetics (formerly Invitae)) PMID:210200 PMID:11181649; definitive (autosomal recessive, G2P); strong (autosomal recessive, PanelApp Australia) PMID:11170888 PMID:27604308; 1 more

Identifier: MONDO:0008861
